Organism: Pseudomonas aeruginosa PAO1
Source: Gene Ontology annotations
Aspect: biological process
Evidence codes: IEA electronic annotation

Genes annotated directly (1):
- rbsK (ribokinase): involved in, IEA

GO term: D-ribose catabolic process
The chemical reactions and pathways resulting in the breakdown of D-ribose (ribo-pentose).
Identifier: GO:0019303
Synonyms: D-ribose breakdown; D-ribose catabolism; D-ribose degradation
Parent terms: is a D-ribose metabolic process; is a pentose catabolic process
